Organism: Homo sapiens
Source: ChEA3 tissue library, fibroblast
Content: genes co-expressed with the factor in samples of this tissue

Co-expressed genes (300):
OTOS RNF11P2 IMPDH1P6 RP1-136J15.1 RP11-144O23.8 RP11-569D9.5 RP1-102G20.4 ZNF729 ZNF676 MSH2 AC104698.2 RP11-322L17.1 ELOCP21 AKR1C7P ZNF98 LRPPRC MSH6 ZNF542P ZNF738 RP5-966M1.7 ZNF208 DHRS2 ZNF730 RP5-925F19.1 ZNF723
AC008155.1 FTCD PPM1B EIF4BP5 RP11-54J7.2 ZFP30 OR2A15P RNMT ESCO2 CTD-3018O17.6 HNRNPA1P72 PEG3 RP11-323I15.3 RP3-369A17.6 RP11-255H23.2 CTD-2561J22.2 RP11-172C16.4 VN1R85P ZNF728 RP11-535M15.2 OR7E19P PSG9 ZNF727 INPP5F HMGB3
CDK5P1 HNRNPA1P15 DDX18 AC092580.1 NDUFB4P10 CAPN6 SEPHS1 JKAMPP1 HSP90AB1 RP11-561N12.2 HSPE1P21 ESRP1 KRT18P42 RPL36AP29 CUBNP2 SLC9A3P2 NUTF2P8 SFTA3 NKX2-1 RPS15A TDRP HLTF LIN28B RP11-15H20.8 TPD52
TPMTP4 LMNB1 HSPD1 AC005229.7 ZNF714 STRBP IGF2BP3 ZNF699 ALDOC SS18L2P1 RP4-595K12.2 KLHL23 NKX2-8 RASL11B RNASEH1P1 SALL3 ZNF695 ZNF493 NASP MCM3 RPS4XP6 BNIP3P30 OR7H1P ATP5MC1P4 EPCAM
AACSP1 AHCY TDRKH RP11-467L19.8 PPIA ZNF850 PSIP1 H1-3 KRT18P33 VWDE POLA1 HLA-DPB2 RP11-175P19.2 CCDC144NL NPM1 FRG2EP CHD7 TUNAR NPM1P31 EIF2S3B SLX9P3 H1-2 CBX5 NR6A1 C1orf226
RP5-1155K23.4 ZNF841 PIM2 H1-6 ZNF849P AC002310.17 ENO1P1 BNIP3P31 HNRNPA3P14 MEIOB BCHE TRIM24 LRRK1 PAICS ZNF134 BUB1 CD79A F11R AC114973.1 EEF1A1P42 ZFP42 TUBB2B RBPMS2 RP11-79L9.2 ZNF607
CTC-281F24.2 RPS3AP52 POU2F1 RP13-977J11.5 CKMT1A RP11-312J18.5 RP11-589F5.4 KRT18P25 CCT5 RP11-478B9.2 PPP1CC ALPG RP11-526D8.11 PROM1 XRCC5 C1QL4 PRDM14 ZNF479 ZNF525 DNAH11 ABITRAMP1 JARID2 DCP2 GGTLC5P ZNF733P
DEPDC1B TRIM71 CFL1P3 BANF1P3 GABRB3 C13orf42 RP11-84H6.1 NANOG KIF15 ARHGEF10 ANAPC1 H1-4 KLKB1 ADD2 MAL2 KRT18P38 STOX1 TPMTP2 LARS1 HNRNPA1P50 DYNLL1P4 CBX3P1 USP44 COBL NUCKS1
PRMT1P1 NUP155 CCT5P2 SAR1AP4 TESMIN KNTC1 CTC-448F2.6 SUPT16H EEF1A1P13 RP11-561B11.1 ZNF492 RBM12 PSPC1 PRSS45P PAK1 COPG2 KRT18P2 RP11-516A11.1 CDCA7L GABRP ZNF93 HNRNPA1P38 NDUFA5P1 HNRNPA1P32 RBM46
CBX3P5 RP11-552J9.6 AC138744.2 CCNF RP11-361A23.3 ZNF679 RP11-173A8.2 PHB1P7 TICRR FOXN2 SYT6 AC000078.5 AC138645.2 POLR3G NKAIN1 WNK3 ZIK1 CRIPTO RPL21P108 HSD17B4 VDAC1P5 HMGB2 MAD2L2 SEMA6A TET1
HNRNPAB SNURF ABCF2P2 RCC2 SALL4 MROH3P CRIP3 RPS18P6 TMEM97 RP11-153M3.1 AHCYP4 SHMT1 XRCC6P4 H2BC8 PKMP1 IGF2BP1 RAB25 GMPS KDM6A SRBD1 CTC-260E6.7 HLA-DPA3 KRT18P16 RP11-12A20.4 AIF1L
KDM1A MTF2 FABP6 RP11-326E7.1 PGK1 CNN2P7 MAPK6 CKAP5 RPL31 CTD-2063L20.1 L1TD1 CECR2 CYCSP43 B3GALT5 JPH1 RAPGEF5 RP11-300D11.3 VRTN GOLGA8K CHMP4BP1 ARID3B RP11-451H23.2 RRP1B LIFR FEM1A

Transcription factor: ZNF560 (zinc finger protein 560)
